Organism: Candida dubliniensis CD36
Source: Gene Ontology annotations
Aspect: biological process
Evidence codes: IEA electronic annotation

Genes annotated directly (1):
- CD36_17420 (uncharacterized protein): acts upstream of or within, IEA

GO term: RNA polymerase I preinitiation complex assembly
The formation of a large multiprotein-DNA complex that self-assembles on gene promoter through the sequential recruitment of the general initiation factors that compose the preinitiation complex (PIC) (which includes including UBF, SL1, RRN3 and TBP in human). The PIC engages RNA polymerase I on its DNA template strand and sparks polymerization of the first few RNA nucleotides.
Identifier: GO:0001188
Synonyms: RNA polymerase I transcriptional preinitiation complex assembly
Parent terms: is a transcription preinitiation complex assembly; part of transcription initiation at RNA polymerase I promoter
